Light chain deposition disease
Homo sapiens, Enrichr library Rare Diseases AutoRIF Gene Lists

Set type: genes associated with a disease
Resource: https://amp.pharm.mssm.edu/geneshot/

Genes (246):
HSPB1, MSC, PDGFB, SPINT2, TLR4, AGL, MALL, IL10RB, RIDA, EBP, AFM, CCNB1, PTMS, PSENEN, MTM1, CISH, ALK, RELA, HDC, CLU, MALT1, CD52, PIK3C3, STRADA, FIS1,
GFAP, CRP, C5, ICAM1, OPA1, PTK2, PRKN, NODAL, MYD88, PINK1, RHO, KY, SLAMF7, NOTO, CD46, HFE, SOD1, CCL2, LEP, STAT1, CFH, BCL2, BNIP3, CD28, TGFBI,
SSB, PAM, CD19, SP2, AMBRA1, CA1, CD38, BAX, GLS, MTOR, MKI67, PIGN, POR, TIMP2, SMARCD3, NFKBIA, IL21, PANK2, TRAF3, C3, TGFB3, TF, LECT2, UBC, CREB1,
MPO, LOX, CASP1, NLRP3, RTN3, CD5, SQSTM1, MOS, BGN, CASP3, ECD, CD79A, EGF, BCL10, GAN, ATG5, TNF, TAB1, ACE, CD36, RUNX2, SAA1, BACE1, APC, PTEN,
TRPV1, PREB, TOMM40, C2, CDK1, RPE65, PDGFRB, GBP1, GLA, CAD, NES, IL1B, CDK5, IRF4, COIL, APP, KRIT1, EPO, C9, SRI, ARNT, C1S, MAG, GPC5, XG,
SPP1, FAP, MMP2, TGFB1, PAH, HMGB1, TNFRSF12A, STAT3, BCR, GABARAPL2, SCT, OLR1, CD7, IL11RA, NPHS2, SPEG, SNAP29, CD14, PCNA, TIMP1, MARCO, TRPM2, CD40, KIF5B, PTHLH,
PLA2G6, MYO9B, SAA2, SNCA, PGF, ACR, CD68, VCAM1, POLE, IGHV4-34, SCARB1, MAZ, RARA, ABCA1, PRDM1, TNFRSF17, CAST, TICAM2, SREBF1, ADAM10, APOE, TAFAZZIN, FCGR2B, GOPC, IL10,
TRADD, PDCD10, TTPA, HMOX1, HP, TXN2, CARD9, TNN, FOS, UVRAG, REN, SDC1, TGFB2, PRNP, CCM2, COL15A1, AGT, EGFR, ULK1, CSF3R, SLAMF1, TTR, SRC, C3AR1, FAS,
CCN2, MGP, BAD, FGA, WDR45, COL4A3, FTL, CD79B, TG, RPE, ANG, CFI, TNFSF12, AQP4, CD4, MAL, CYP1B1, CA2, ATG7, AGA, AIF1, IL11, ACTA2, IDE, SARS1,
IL21R, CXCL10, SFTPC, IFNG, TRAF6, MMP9, HLA-A, IL18, MAPT, PIKFYVE, CASP7, PTH, C4B, NSF, IAPP, PSEN1, ABCA3, DCN, LAMP1, BECN1, DST
